# amino acid biosynthetic process

Organism: Dictyostelium discoideum
Source: Gene Ontology annotations
Aspect: biological process
Evidence codes: IEA electronic annotation

The chemical reactions and pathways resulting in the formation of amino acids, organic acids containing one or more amino substituents.

Genes annotated directly (1):
- DDB_G0279211 (cobalamin-independent methionine synthase): involved in, IEA

Further genes annotated to more specific terms (42):
- glnA1 (glutamate-ammonia ligase)
- cysB (cystathionine beta-synthase)
- cysA (cystathionine gamma-lyase)
- lpd (dihydrolipoamide dehydrogenase)
- DDB_G0279137 (methylenetetrahydrofolate reductase)
- pyd1 (dihydropyrimidine dehydrogenase)
- DDB_G0270032 (hypothetical protein)
- DDB_G0282867 (hypothetical protein)
- mtr (5-methyltetrahydrofolate:L-homocysteine S-methyltransferase)
- serC (phosphoserine aminotransferase)
- selD (selenide water dikinase)
- asns (asparagine synthetase)
- argJ (N-acetylglutamate synthetase)
- ddcB (group IV decarboxylase)
- shmt1 (serine hydroxymethyltransferase)
- argB (N-acetylglutamate kinase)
- aatB (aspartate aminotransferase)
- shmt2 (serine hydroxymethyltransferase)
- ddcA (Orn/DAP/Arg decarboxylase 2 domain-containing protein)
- DDB_G0289455 (hypothetical protein)
- DDB_G0288671 (PCA reductase)
- dafE (diaminopimelate epimerase)
- argD (acetylornithine 5-aminotransferase)
- glnA2 (glutamine synthetase type I)
- glnA3 (glutamate-ammonia ligase)
- DDB_G0267834 (hypothetical protein)
- srr (serine racemase)
- argE (acetylornithine deacetylase)
- cysK (cysteine synthase)
- DDB_G0286763 (hypothetical protein)
- oatA (ornithine 5-aminotransferase)
- DDB_G0267824 (hypothetical protein)
- pah (phenylalanine 4-monooxygenase)
- pyd3 (hypothetical protein)
- argC (N-acetyl-gamma-glutamyl-phosphate reductase)
- serB (phosphoserine phosphatase)
- DDB_G0269410 (PCA reductase)
- asnB (asparagine synthetase)
- aatA (aspartate aminotransferase)
- serA (3-phosphoglycerate dehydrogenase)
- DDB_G0270030 (hypothetical protein)
- agxt (alanine-glyoxylate aminotransferase)

Identifier: GO:0008652
Synonyms: amino acid anabolism; amino acid biosynthesis; amino acid formation; amino acid synthesis; cellular amino acid biosynthetic process
Parent terms: is a amino acid metabolic process; is a biosynthetic process
Child terms with annotated genes: L-ornithine biosynthetic process (2); aspartate family amino acid biosynthetic process (16); serine family amino acid biosynthetic process (11); glutamate family amino acid biosynthetic process (11); L-selenocysteine biosynthetic process (1); beta-alanine biosynthetic process (2); amino acid salvage (3); D-serine biosynthetic process (1); erythrose 4-phosphate/phosphoenolpyruvate family amino acid biosynthetic process (1)
